GO term: host-mediated activation of viral process
Species: Homo sapiens
Database: Gene Ontology annotations
Description: A process in which a host organism initiates, promotes, or enhances the normal execution of a biological process being mediated by a virus with which it is infected.
Identifier: GO:0044794
Synonyms: positive regulation by host of viral process
Parent terms: is a host-mediated perturbation of viral process
Child terms with annotated genes: host-mediated activation of viral transcription (17); host-mediated activation of viral genome replication (10)
Aspect: biological process
Evidence codes: IDA direct assay; IEA electronic annotation; IMP mutant phenotype

Genes annotated directly (12):
- APOE (apolipoprotein E): involved in, IMP (has input UniProtKB:Q81449) PMID:25122793
- PC (pyruvate carboxylase): involved in, IMP (has input UniProtKB:Q03463-PRO_0000278740) PMID:23861867
- ZNF502 (zinc finger protein 502): involved in, IMP PMID:25556234
- CSF1R (colony stimulating factor 1 receptor): involved in, IEA
- CFL1 (cofilin 1): involved in, IMP PMID:25556234
- ZDHHC20 (zDHHC palmitoyltransferase 20): involved in, IDA in interaction with taxon 2697049 PMID:34599882
- PPIB (peptidylprolyl isomerase B): involved in, IMP (has input UniProtKB:Q9WMX2-PRO_0000037552) PMID:15989969
- ZDHHC8 (zDHHC palmitoyltransferase 8): involved in, IDA in interaction with taxon 2697049 PMID:34599882
- PAIP1 (poly(A) binding protein interacting protein 1): involved in, IDA in interaction with taxon 2697049 PMID:33876849
- ZDHHC9 (zDHHC palmitoyltransferase 9): involved in, IDA in interaction with taxon 2697049 PMID:34599882
- IGF2R (insulin like growth factor 2 receptor): involved in, IMP (occurs in microglial cell) in interaction with taxon 11676 PMID:20889566
- CAV2 (caveolin 2): involved in, IMP PMID:25556234

Further genes annotated to more specific terms (25):
- EP300 (EP300 lysine acetyltransferase)
- SP1 (Sp1 transcription factor)
- ZFYVE1 (zinc finger FYVE-type containing 1)
- PIK3C3 (phosphatidylinositol 3-kinase catalytic subunit type 3)
- CDK9 (cyclin dependent kinase 9)
- EEF1A1 (eukaryotic translation elongation factor 1 alpha 1)
- RRP1B (ribosomal RNA processing 1B)
- LEF1 (lymphoid enhancer binding factor 1)
- STOM (stomatin)
- TAF11 (TATA-box binding protein associated factor 11)
- CTDP1 (CTD phosphatase 1)
- TFAP4 (transcription factor AP-4)
- ZNF639 (zinc finger protein 639)
- SNW1 (SNW domain containing 1)
- SMARCA4 (SWI/SNF related BAF chromatin remodeling complex subunit ATPase 4)
- TBC1D20 (TBC1 domain family member 20)
- NUCKS1 (nuclear casein kinase and cyclin dependent kinase substrate 1)
- VAPB (VAMP associated protein B and C)
- CHD1 (chromodomain helicase DNA binding protein 1)
- SMARCB1 (SWI/SNF related BAF chromatin remodeling complex subunit B1)
- YTHDC2 (YTH N6-methyladenosine RNA binding protein C2)
- VAPA (VAMP associated protein A)
- CCNT1 (cyclin T1)
- JUN (Jun proto-oncogene, AP-1 transcription factor subunit)
- HPN (hepsin)
